# U3 snoRNA binding (GO:0034511)

Organism: Mus musculus
Source: miEAA, GO Annotations indirect mature

microRNAs (21):
mmu-miR-1199-5p, mmu-miR-3082-5p, mmu-miR-804, mmu-miR-339-5p, mmu-miR-759, mmu-miR-323-5p, mmu-miR-362-3p, mmu-miR-466i-3p, mmu-miR-10a-5p, mmu-miR-709, mmu-miR-5135, mmu-miR-139-5p, mmu-miR-324-3p, mmu-miR-1897-5p, mmu-miR-3089-5p, mmu-miR-10b-5p, mmu-miR-706, mmu-miR-329-3p, mmu-miR-129-5p, mmu-miR-665-3p, mmu-miR-1195
